Organism: Homo sapiens
Source: Harmonizome dataset GTEx Tissue Gene Expression Profiles (part 2 of 2)
Set type: tissue
Association: gene-tissue associations by differential expression of gene across tissues
Measurement: gene expression by RNA-seq

Low expression, continued:
UBE2L2, ATOH1, OR10A5, MT1B, CNPY1, DYTN, RIIAD1, OR1L3, CEACAM20, KRT8P9, MIR224, RPS26P11, MRGPRD, OR2T33, OR10Z1, GLRA4, FAM187B, ADAM2, HNRNPA1P38, TAAR1, RPL30P7, LINC00608, DGKK, SLC22A6, TRIM10,
ECEL1P3, OR51J1, ADGRG7, PRODH2, MBD3L1, UBE2DNL, DAO, FAM163A, ZIC3, TRAV26-2, BRS3, HSD3B1, CRYGD, POTEM, OR13C5, OR52K2, CALHM4, FSHR, HNRNPA1P2, UMOD, LINC00595, OR11L1, SLC17A4, OR7D2, OR1F1,
PCAT4, KLHL1, LINC00691, POTEI, ZNF804B, EPYC, PMCHL2, GPR31, OR1G1, LINC02905, KRTAP5-5, IGHV3OR16-13, PWWP2AP1, LMNTD1, ADAM18, WASH5P, NXF4, TBR1, RBMXL3, UPP2-IT1, RPS26P31, LECT2, CSHL1, KRT84, GLRA2,
TAS2R63P, IQCJ, TCF24, C6orf118, PLGLA, TCL6, FOXA2, LPA, KCNK18, NAV2-AS4, GOT1L1, TMEM202, LINC00593, RPL3P5, ADAM7, REXO1L1P, HOXD13, SLC15A5, DCAF8L2, AGTR2, LINC00940, OR10H2, HOXB1, FGF19, ZNF177,
AMY2A, INSM2, TAFA4, UGT2B11, TEX44, SMLR1, GML, FAM81B, LINC00158, ELOBP3, NPIPA7, NLRP9P1, PGA4, URAD, HGH1, ALOX12P1, SNORA22, ESPNL, POMC, MYT1, CFAP107, REG1CP, ACTL7B, GC, TMCO2,
APOC1P1, CYP4F30P, GAGE10, KRT8P37, FAM99B, HOXB-AS2, RPL9P5, SP3P, CFAP298, WT1-AS, NANOGNBP3, CICP17, VSTM1, HTR1E, HBG1, RPL23AP67, HPD, STRADBP1, CAGE1, RPS27P25, ECEL1P2, HOTAIR, NANOGP4, THAP12P8, TSHB,
EVX2, PAGE4, MIR616, LINC02860, MIR5187, SBF1P1, MIR29C, MAGEB6, THAP12P5, CLEC3A, FAM9C, HOXA9, KCNJ3, SPATA31J1, RLN3, LCE1A, SNORA57, RPL9P18, PLG, LINC01545, CYP2B6, ODAD2, HOXA4, RPL39P38, KRT85,
ALPG, SLC25A52, COX8C, RNU5B-1, PPIAP7, SNORA84, HSFX2, C1orf185, OR6V1, RNU2-6P, RPS6KA2-AS1, YWHAQP7, SPATA31B1P, POU4F2, LINC00635, RPEP3, PRKX-AS1, KRTAP10-6, RNA5SP450, HNRNPA1P6, MIR4635, HNRNPA1P44, MTND5P12, RNU6-1, RPL30P4,
HSPA8P7, SNORD1B, SNORD11, SPATA31D5P, RPL5P17, MTND2P5, RNA5SP483, SDCBPP2, RPS19P1, LINC00642, TNP2, RNASE13, RPL27AP, NOX3, PSMD10P3, OR9A4, RETNLB, MACROD2-AS1, GSTM3P1, PGGT1BP1, LRRC37BP1, SPMIP10, CSNK1A1P3, RNA5SP301, FEZF2,
PRDX2P1, EI24P2, UBE3AP2, RNU6ATAC4P, TFAMP1, CHORDC2P, RNA5SP197, TRGJP2, HNRNPA1P66, PTPN2P2, KRTAP10-8, RNA5SP260, LGMNP1, TSPAN9-IT1, CDC27P1, PADI6, GAPDHP23, YBX1P3, OR51I1, KRTAP9-8, OR10AC1, RPL19P14, H2AC3P, CBLL2, ZBTB8OSP2,
DEFB122, KRT18P16, RNA5SP160, KRTAP4-9, KRTAP12-2, TPRX1, AKR1B1P1, DDX53, MTND1P9, LINC00534, RPL21P1, CHRNB3, RNA5SP515, PGGT1BP2, DPPA5, GAGE12J, LINC00283, CRX, OR52B2, VTRNA2-1, IFIT6P, BZW1P1, RPLP0P1, HSPD1P5, ZNRF3-IT1,
RBPMSLP, CSH2, HMGN2P7, SNORD116-23, KRT28, TAF9BP2, POU5F1P5, DEFB109A, KRTAP10-9, MAGEA6, PRR23E, NPM1P35, OR4N3P, IGFL3, DNAJB1P1, LINC00051, CKS1BP6, OR2H5P, RPL6P8, RPS23P9, LCE1F, SCARNA3, MIR4688, ALG9-IT1, SNRPD2P2,
TTC39DP, IFNA7, KARS1P3, KRTAP10-12, KRTAP10-11, IDSP1, RPS29P20, ACTRT1, ACTL8, OR4N4, NKX2-2, PRB4, CIMIP7, PRPS1L1, OR51B2, ROPN1L-AS1, OR7E117P, FTH1P15, OR6K3, GET1P1, NPM1P18, RPL34P21, HNRNPA1P28, DDX11L8, DDX11L5,
PPIL1P1, OOSP2, OR2D2, OR2D3, MMD2, SNORD116-19, UBBP1, CNGA2, OR2F2, VPS26BP1, OR52E6, C11orf71, FCF1P3, CYLC1, TEX55, OR52P1, FDPSP4, RPS2P52, DLGAP1-AS3, BEND3P2, MTAPP1, PSKH2, OR7E125P, SETP16, H3C12,
OR51I2, CADM2-AS1, OTX2, OR5A1, SRGAP2-AS1, DNM1P33, OR7E136P, TSGA13, RNA5SP425, TRIM60P14, KRT8P20, CD300LD, OR4N2, MRPS21P6, RFPL4B, TRBV7-4, RPL7L1P5, OR56B2, GYPB, FABP9, HPYR1, ELK2BP, LHX1, PP13004, SIX3-AS1,
SULT6B1, OTUD6A, SLC9B1P4, HTR3E, CYP1D1P, DDR1-DT, HSD3BP1, RPS7P7, ZNHIT1P1, AQP12A, POTEF, OR2B2, RPL21P13, SLC6A5, POM121L4P, NF1P2, OR7E130P, OR13C9, CNN2P8, OR1D3P, AADACL3, IGHV1OR21-1, LCN1, PTP4A1P2, TAS2R1,
OR6M1, OR2L8, SNX6P1, VRTN, OR4S1, NEUROD4, HTR3D, ATXN3L, SLC22A9, SCGB1D4, SLC7A13, LINC00698, PRAMEF11, AIPL1, CACNA1C-AS4, OR4E2, CXorf66, OR2M1P, DIRC1, GSTTP2, PGA3, NPM1P52, POM121L1P, CUBNP3, OR12D2,
OR10H4, LRIT1, HTR1A, MTND2P12, OR2L3, RPL29P30, NLRP13, PDX1, LCA10, FMO7P, BHLHA9, RPL17P17, PRAC1, C18orf63, PSG2, NDUFAF4P2, CNBD1, RARRES2P2, CST9, MTNR1B, KCNK16, KRT18P40, MORF4L1P5, ACTN4P2, MIR7515,
NLRP5, SERBP1P3, PAX4, NPBWR2, MIR1587, NBPF17P, MOCS1P1, OR4K2, OR7E158P, FGF23, RPL5P25, LYRM1, OR5V1, MED15P5, OR3A3, DKFZP434A062, CACNG5, OR4A15, OR6S1, KRT8P5, SCARNA16, RPL13AP, ALPI, IFNA2, TDH,
GH1, ZNF859P, PLET1, BDP1P, SERPINA9, SCARNA11, CACNA1C-IT2, SNORA35, RTL4, OPRM1, MICD, DUSP8P1, TCL1B, HOXC-AS3, GPR83, NPSR1-AS1, PRAMEF4, PHOX2B, BORCS8-MEF2B, RNU12-2P, IMMTP1, WFDC6, OR4F4, POTED, HNF1A-AS1,
EPHA8, ARF4P2, PRL, STARD13-IT1, POU1F1, SMARCE1P5, ATIC, OR13C4, HOXA2, SNORD118, HMX2, UPB1, BAGE2, DGAT2L6, SNORA50C, SLC18A3, SNORA77, MRGPRX4, SLC6A18, POTEJ, OR1L1, KISS1, WASF5P, ODAD2P1, IGHV4-80,
LRTM2, MIR4523, SCN1A, HOXB5, TCP10L3, PRSS57, MAGEC1, RPS23P6, IFNL2, HSPA8P5, RNU2-2, OR51B4, CELA2A, USP41P, LINC00923, ACTL6B, CEP57L1P1, CTSLP2, CFAP206, SLC17A8, C9orf153, SAMD14, CYP26C1, SNORA69, PGC,
SPMIP2, POLRMTP1, TERB1, KRTAP2-2, PPIAP9, MIR193A, TCP1P1, IFNWP9, SDAD1P2, KRTAP26-1, KRTAP10-1, PGAM5P1, NYX, SHISAL2B, TMEM247, OR4F21, THRAP3P1, RPL3P9, RPSAP51, MRPS10P2, HMGB1P4, CTAGE14P, RPL36AP41, ASNSP5, RPL29P7,
HMHB1, ADAM5, CNOT7P1, LINC00555, OR2V2, SPANXN2, RPL17P22, TEX47, KRTAP24-1, KRTAP19-1, YWHAZP6, NAP1L1P3, NAV2-IT1, LALBA, SNORA80A, SCP2D1, OR8G3, KRTAP10-5, TRDV2, ZFYVE9P1, PTGES3L-AARSD1, MIR628, NRON, OR1F2P, SNORA17A,
KRTAP9-3, OR4M2, MIR3680-1, CYCSP29, FABP5P14, RPL36AP26, KRTAP13-2, RPS3AP22, RNU5D-1, KRTAP4-2, RNU6ATAC, HMGN1P28, PPP1R1AP1, RPS4XP13, NRBF2P3, RPL26P37, TECRP2, H2AP, XRCC6P1, MIR3186, OR7E11P, OR52B4, RPL7AP8, OR1L6, OR13C3,
DNAJC19P6, PSMC1P4, ELOBP2, RPS23P10, SNORA70B, MT1HL1, OR2J2, HMGN2P27, TLR8-AS1, DHFRP2, QRSL1P1, LDHAP5, NDUFAF4P4, FAM24A, HMGB1P20, DBIP2, USP26, OR11H6, VCX2, ELOA3DP, UMODL1-AS1, OR52U1P, OR6T1, MRPS17P9, HNRNPA3P4,
TUBA3GP, PKMP5, OR1N2, SCRT2, MIR604, CIBAR1P2, PIWIL3, S100G, ATP6V0E1P3, RPL36AP48, OOSP1, TAS1R2, SLC35A1, KHSRPP1, SNORD77, RNU2-5P, COX5AP2, MIR571, UQCRHP1, MIR548O, IQCF2, FDPSP5, KRT18P58, MIR1224, GPR32,
IFNA14, PPIAP26, MT4, OR4D6, LRRC10, SPANXD, OR56A4, SNORD69, CDRT15P3, SIGLEC20P, NIFKP3, ANXA2P3, FKSG49, OR51K1P, ST13P16, MTND5P8, TAS2R7, MYADML, CDH12P4, OR6X1, KRTAP21-1, OSTCP6, TIMCCP1, USP12PY, OR2M3,
ANKRD33B-AS1, MS4A5, MRRFP1, MRPL9P1, MIR1302-5, THAP12P2, BCRP2, SNX19P1, GNRHR2P1, NKX2-2-AS1, AKR1D1P1, MOS, TUBB3P1, CFAP95-DT, USP17L1, RNF7P1, FAM138C, TRAV35, PAICSP5, LINC00929, HNRNPA1P1, MYO5BP3, OR4D2, OTOL1, IL3,
H1-8, MAGEB3, OR7E161P, FIMP1, RPL5P15, CDKN2A-AS1, TAAR6, MIR4732, RN7SKP1, CSAG4, IGHV3OR16-9, PHF5AP1, TRIM51JP, LUZP4, ACE3P, LRRC72, ZNF861P, GDF2, OR2M7, CTAGE16P, NOBOX, SNX19P2, LONRF2P2, DPPA3P2, UNC93B4,
OR4K15, OR4F6, CRH, OR51A9P, UCMA, LGALS14, POU6F2, OR14I1, OR56A3, TRBV11-1, HNRNPCL2, OR10J5, OR10R2, NPHS2, TP53TG3C, EIF4A1P9, OR2V1, OR2J1, RPS7P12, SPO11, FABP2, TRPC7-AS1, ST3GAL2, CGB2, PRDM13,
GAPDHP37, MAS1, ANKRD30BP1, CNN2P2, LINC01555, LINC00927, CHEK2P2, SNORA62, PPY2P, CROCCP1, OR2L6P, NPVF, ZNF969P, NBPF22P, GPR148, LOC100419842, OR11H12, RSL24D1P2, OR5K3, PYY, FOXB1, ANXA6, SNORA68, IFNL3, PIGCP2,
PPP1R12BP1, HSPA8P11, KRT8P30, HNRNPA3P14, HSP90AA4P, ANHX, OR2A15P, RPL21P42, ISG15, IL37, GS1-600G8.3, FAM230C, LINC00703, GRXCR1, SLC25A5P2, OR2W5, RPL21P132, SPATA31A6, PNLDC1, BSX, OR52E4, HNRNPA1P53, OPRD1, NOVA1-DT, SLC19A4P,
HMGN2P6, CTD-2118P12.1, UTS2, OR2AG1, SERPINA13P, PAGE2B, GPX6, ACSM2B, ANKRD30BP2, ALG1L14P, CIMAP1D, ZNF652P1, ENTR1P1, SCARNA20, SNORA64, FAM47B, HMGB3P27, DPPA2, TATDN2P1, GAPDHP48, ARL5C, IL9RP4, OR2AK2, MTND1P23, GARIN6,
MMP26, KRT20, OR10H3, TEF, ANKRD26P1, HNRNPA1P64, MIR3618, NOTO, MS4A3, OR5T3, ZNF479, HEMGN, HOXB6, LINC00682, PPIAL4D, SCRT1, SNORA51, HOXA5, BPIFC, DEFB134, SNORA33, CACNG2, OR7G1, LINC01839, ARMC12,
RPL21P11, GDF6, RHOBTB1, KRT8P7, GOLGA8DP, CTRC, RPSAP47, SLC2A3P4, MYL10, SPATA21, SNORD3B-2, TCEAL4P1, WDR38, TNKS2-DT, PTTG2, GJA10, MTND1P11, OR2J3, HMGB1P21, DCAF8L1, PDZK1P1, RPH3A, HLA-T, KRT18P20, H3C1,
RNU2-7P, ADAM20P1, MTND4P16, EEF1A1P8, CELF3, OR52W1, ACAA2, NOS2P3, HOXA3, NPIPA8, PPIAP2, HS6ST3, GAPDHP58, STMN4, AKT3-IT1, TOPAZ1, HSPA8P1, SLC2A14, EEF1A1P14, C10orf53, NUDT19P4, RNA5SP320, MIR4269, RN7SL3, CYCSP39,
OR4F2P, RPSAP55, KRT19P4, FSHB, DEFB109B, MIR4775, FOXL3-OT1, H4C6, TVP23CP1, HIGD1AP8, OR7E55P, LINC00345, C1DP2, DUSP21, UNC93B8, RNU6-15P, OR14K1, MIR181D, OR55B1P, ALDOAP1, MIR5093, ZNF317P1, RPL7AP71, SUCLA2P3, RNA5SP289,
RPL7P44, KRT18P6, ELOA3BP, KRTAP9-2, RNY4, CSTF3-DT, RNA5SP467, RNA5SP464, OR6B1, OR2W6P, KRTAP4-5, AHCYP7, RNU5E-1, BLOC1S3, FAM177A1P1, TMSB4XP3, NPM1P21, MIR3620, PRAMEF1, SETP11, SNORA49, GNG13, ENTR1P2, RPS10P14, ZBTB8OSP1,
RCC2P4, RFPL3, NAP1L4P3, RPL17P40, ATP5PBP7, FAM106DP, MIR608, MIR602, TRAF6P1, HMGB1P26, OSTCP1, HNRNPA1P55, VTN, SRP68P3, SNORD116-8, SNORD116-2, GJA6P, RNY4P25, OR5H6, RPL21P17, LINC00851, EIF4BP9, MIR5194, RNU1-19P, FXYD6P2,
RPS17P5, SNORD116-13, OR51B8P, PPP1R2P10, TUBBP6, IFNA10, TRGJP, RPS12P23, NANOS2, SNORD116-9, OR8D4, RPL5P14, TRAV34, VTI1BP1, TRBV21-1, PRM3, KRTAP19-8, MIR192, GRM7-AS1, HNRNPCL1, OR4D1, TREML5P, FDPSP8, LINC01551, C10orf120,
KRT8P19, POM121L8P, MAP1LC3P, RPL29P2, IGHVII-44-2, MIR656, IFNA16, FAM90A10, IGKV1OR10-1, RPS17P13, GSC2, OR2M2, OR10C1, OR10G7, VN1R10P, TAS2R39, OR5AN1, UCHL1-DT, HLA-DPA2, NPM1P8, DSCR4, OR4A47, HNRNPA1P39, HELT, OR4M1,
TXNDC8, OR2T2, CLYBL-AS1, OR1S1, PDCL3P7, GAPDHP34, DUXA, RPL7P36, RAB42P1, PGAM1P10, OR6N1, DNM1P17, TRGVB, ALG1L5P, TRBV20OR9-2, OR5P4P, MTND2P2, OR11H2, DLGAP1-AS4, NEU2, UGT1A12P, GNAI2P2, CLRN2, OR2G3, OR2G2,
NPM1P23, PCGF7P, RPL21P109, OR5D13, TRBV6-9, HNRNPH1P3, OR2M5, SMIM21, LINC00454, TFAP2D, MACROD2-IT1, LINC00381, SLC9B1P3, CTBP2P5, PLCH1-AS2, OR5AC2, TRIM49B, TNFSF4, OR2T1, HNRNPA1P30, SORCS3-AS1, TRBV7-1, ZCCHC13, OR4D5, TRIM43CP,
OR4B1, CGB5, RSU1P2, TERF1P2, OR4K5, OR5H1, CYP2A7, CCDC172, ZSWIM5P3, OR52R1, BMP15, MRPS6, OR5H14, MTND4P11, KRT18P38, KNCN, OR1A2, OR1D2, OR5M1, LRRC71, ABCB10P1, EGFLAM-AS4, ASS1P7, OR51S1, OR5L1,
CTSLP8, OR2T12, HOXA-AS2, RFPL4AL1, PGAM1P12, OR10J1, IFNA6, CFAP97D1, CHIAP2, OR4C10P, PGA5, KRT8P35, TPMTP1, OR51A10P, SNORD14E, OR52E8, OR5J2, AHCYP5, OR4F15, TGIF2LX, ARGFXP1, ATP6V0CP3, CTSLP6, ZNF723, OR4A16,
ANKRD7, PRAMEF2, H2BW1, IGHV3OR16-8, ZNF402P, SLC16A1P1, IGHV3-16, CYP4F62P, HOXD12, LDHB, OR4D9, OR52A1, OR2W1, CNN2P6, CEACAM18, IGLCOR22-1, XRCC6P4, RRM2P2, OR10H5, TSPEAR-AS2, PTH1R, CPNE6, GPX5, HOXB8, CFAP58,
CAMTA1-IT1, OR8H2, NACA2, PROX1-AS1, SLC25A5P7, OR4N5, CALM3, OR4C46, OR10A6, OR8U1, CALB1, SLC22A14, ASNSP1, ALB, MAP7D2, LINC00588, UCN, SNX18P14, CHCHD2P7, HOXB2, PDE4C, TMPRSS6, OR14J1, OR10G8, SNORD19B,
C7orf33, SCARNA21, OLIG3, OR2X1P, EEPD1, LDHAL6CP, SCP2D1-AS1, PCDH15, BTF3L4P1, CYP17A1, C9, RNU6-2, DDX18P6, NBEAP3, RPL17P43, UNGP1, CUBNP2, C3orf86P, LINC00664, SLC7A14, SNORA48, RPL9P28, HNF4A, IGHV3-79, NDUFV1-DT,
GP9, GAPDHP33, SNORD102, NKX2-1, OR8D1, CABP1, MCF2, CD99L2, TPI1P2, GPR139, DEFB132, ADRA1B, TRIM53CP, DHX9P1, HOXB3, TTR, OR4K17, GMFBP1, TAS2R2, TCF21, NRG1-IT1, FRY, PPIAL4A, RXRA, OR7E85P,
LINC00598, ATXN8OS, KLF12, VSX2, TMEM179, KRT73, LINC00326, SNORA81, MAGEB6B, PSPHP1, CEACAM8, BACC1, TRAPPC3L, CHST5, SNORA11, MROH2B, HOXD11, HOXA-AS3, KLHL4, FOXN4, TSPEAR, LINC00229, OR4D8P, SST, SNORA18,
ASAH2B, EFR3B, HOXA7, ZNF280A, U2AF1L4, CATSPERD, PRPF38AP1, MIR632, LINC00265-3P, ZKSCAN8P2, AMMECR1-IT1, SNRPGP9, EEF1A1P39, RNA5SP245, RNA5SP52, SNORD116-6, RAC1P3, MCCD1, H4C13, KRTAP19-5, HIGD1AP9, ATP5PFP1, GYG1P1, SUB1P4, NPAP1P2,
SNORD45B, RPL13P2, MIR27A, GAPDHP25, SNX18P25, ATP1B3P1, SNORD116-7, XAGE3, RPL35AP31, HMGB3P6, MTCO3P2, PRORP, NALF1-IT1, GAGE12I, RNA5SP492, LY6G6F, ZFP64P1, RPL31P7, ATP5MGP6, NPM1P31, RNY4P4, SNORD11B, SNORD36A, RNA5SP44, RNU1-11P,
MIR3178, CDH12P3, MIR1255A, RNA5SP379, SNORD62A, TSEN15P1, SNORD116-17, ZNF705CP, HMGB3P21, DUXAP5, USP12PX, HINT1P1, TUBBP2, TPT1P1, PPIAP21, RPS26P2, ATP5MFP1, LTV1P1, PNMA8B, OR2A12, GPR33, ANP32BP2, RPL7P48, RNU6-82P, OR4K1,
MIR576, TRBV6-7, OR7E15P, ABCB10P4, MIR580, GYG1P3, PCMTD1P2, GPHB5, DPPA5P1, RNA5SP242, RPL6P30, OR5A2, DDX10P2, RPL26P20, IGLV3-13, MIR3939, NFE2L3P1, MIR646, FKBP1AP2, PRG3, ZBED1P1, SLC25A51P3, ULK4P1, KRTAP12-3, NOS2P2,
CDRT8, NPM1P11, HMGN1P17, PSMD12P1, IGHV3-75, HMGN1P10, LDHBP2, FAM220BP, USP17L14P, PTCD2P2, PCAT2, CDRT15L2, FBXO36-IT1, TERF1P3, OR5B1P, MAPK6P4, OR5H3P, PPP6R2P1, OR10G9, OR4F17, OR56A1, KRTAP13-1, SPTLC1P5, SDHCP1, OR6K6,
GHRH, PYDC2, OR13H1, KRT18P1, OR5H2, MAGEA7P, OR10P1, PATE1, OR8I2, IL31, MTND5P16, RPL11P5, APOC2, ADAM6, RESP18, OR9Q2, TRBV7-7, FPGT-TNNI3K, SNX18P23, GOLGA8CP, HNRNPA1P43, EFCAB3, OR7E122P, OR10K1, DEFB116,
TRBV5-7, MIR149, RPL31P60, TAS2R16, OR5M4P, C15orf32, DNLZ, KIF4CP, RNU1-27P, RPS3AP30, DNAAF10, RPS4XP9, OR9I1, SLC25A3P1, CSF2RBP1, OR8H3, POTEA, RPL5P8, OR51C1, OR7E96P, AK4P6, OR10J3, IFITM9P, RPS7P2, H2BC12L,
DSCR10, CCDC198, GEMIN8P2, OR6C65, RPS3AP46, MRPS18CP4, PEX5L-AS1, CXADRP3, TRBV1, CSH1, OR6C3, DUX4L9, TRIM48, NKX2-4, ATP5F1BP1, KIRREL3-AS2, CIBAR1-DT, PBX3, AHSG, HMGN2P4, VGF, RPS3AP29, DNM1P32, OR5M10, SOX5P1,
OR5AR1, NMUR1, LINC00856, SPANXC, ART4, TRIM49D1, MIR1272, NANOGP6, MTRNR2L2, MIR4793, FOLR3, OR14A16, OR1A1, OPN1MW2, H2AC1, SYCE1, OR5T2, PSMA6P2, OR2U1P, ABHD17AP1, SLC30A10, MED6P1, SLC28A2, ADORA2BP1, RBM22P2,
LINC00618, OSTM1-AS1, RPS2P45, GIP, OR8B8, OR52L2P, SLC25A18, TRMT1L, VIL1, TRIM36-IT1, EI24P4, UGT1A11P, RNU4-1, MRPL23-AS1, ALDH7A1P2, OR8H1, SLC9B1P2, LGALS17A, DIP2C-AS1, HMGB3P31, POLR3KP2, CCDC63, HMGN1P36, GPR158, CLDND2,
SLC3A1, MIR1227, OR5AK2, JAZF1-AS1, FTLP17, YTHDF1P1, RD3L, KRT18P8, PRAMEF10, PSMA2, OR7E13P, OR8J1, SOX14, PGDP1, DPP6, ZNF112, AADACL4, LINC00424, OR5K4, OR14C36, CC2D2B, SPATA22, RBMXP1, IPMKP1, HOXB-AS1,
KRTAP15-1, RPL5P32, SHLD2P1, OR4Q3, SLC25A51P1, LINC00276, ARHGAP42P2, ST3GAL3, NPIPA2, IL21, GAPDHP40, DPY19L2P1, OR7E2P, RPS6P21, IFIT1P1, NUP210P1, MED28P8, IGFBP1, ACSM2A, FLJ45079, CACNA1B, FOXB2, SMIM9, PPIHP1, EIF4A1P6,
OR4D10, SPATS1, KRTAP10-13P, LINC01553, RNVU1-19, HOXA6, OR5AS1, PIEZO2, SYNE1, APOH, OR4K13, OR11A1, RPL5P27, HIRA, MRPL24, NDUFB1P2, SLC17A3, PKD1P5, OR8D2, LINC00629, OR8B2, PNMA6B

Gene set: salivary gland
The glands of the oral cavity whose combined secretion constitutes the saliva. (BRENDA Tissue and Enzyme Source Ontology, BTO_0001203)
